Kinase: SNRK (SNF related kinase)
Species: Homo sapiens
Database: KEA3, Cheng.KSIN library
Content: kinase-substrate interactions compiled by Cheng and colleagues

Substrates (8):
CSRP3, JADE1, MTA1, POLR3D, RGS14, RIPK3, SOX10, ZNF606
